Organism: Homo sapiens
Source: HGNC gene groups

Members (3):
- PIM1
- PIM2
- PIM3

Gene group: PIM kinase family (PIM)
The Pim kinases are a family of constitutively active serine/threonine kinases, widely associated with cell survival, proliferation, and migration. References: PMID:37511341.
Identifier: HGNC group 3415
Parent terms: subgroup of CAMK kinase families
